Gene set: PMC4263734 F5
Species: Homo sapiens
Database: Enrichr library PFOCR Pathways 2023
Study: PMC4263734
Set type: genes read from a pathway figure of a published paper
Resource: https://pfocr.wikipathways.org/

Genes (14):
- WIF1 (Wnt inhibitory factor 1)
- APC (APC regulator of Wnt signaling pathway)
- RBX1-PS
- SIAH1 (siah E3 ubiquitin protein ligase 1)
- FZD6 (frizzled class receptor 6)
- NLK (nemo like kinase)
- CER1 (cerberus 1, DAN family BMP antagonist)
- CUL1 (cullin 1)
- SMAD4 (SMAD family member 4)
- CXXC4 (CXXC finger protein 4)
- RBX1 (ring-box 1)
- SMAD3 (SMAD family member 3)
- LEF1 (lymphoid enhancer binding factor 1)
- DKK2 (dickkopf Wnt signaling pathway inhibitor 2)
